# phospholipid transfer activity

Organism: Sus scrofa
Source: Gene Ontology annotations
Aspect: molecular function
Evidence codes: IBA biological aspect of ancestor; IEA electronic annotation; ISS sequence or structural similarity

Removes a phospholipid from a membrane or a monolayer lipid particle, transports it through the aqueous phase while protected in a hydrophobic pocket, and brings it to an acceptor membrane or lipid particle.

Genes annotated directly (4):
- MTTP (microsomal triglyceride transfer protein): enables, IEA; ISS
- VPS13A (vacuolar protein sorting 13 homolog A): enables, IBA
- VPS13C (vacuolar protein sorting 13 homolog C): enables, IBA
- VPS13D (vacuolar protein sorting 13 homolog D): enables, IBA

Genes annotated directly: enables, IEA (6):
VAT1, ABCA1, ABCA7, PITPNM1, PITPNC1, ESYT1

Further genes annotated to more specific terms (18):
A0A286ZPP1 A0A8W4FFD2 ABCA3 GLTP GLTPD2 NME4 OSBPL10 OSBPL11 OSBPL5 OSBPL8 PLEKHA8 PLTP PRELID1 PRELID2 PRELID3B STARD7 TMEM63B TRIAP1

Identifier: GO:0120014
Synonyms: phospholipid carrier activity
Parent terms: is a lipid transfer activity
Child terms with annotated genes: phosphatidylcholine transfer activity (4); sphingomyelin transfer activity (1); phosphatidylglycerol transfer activity (1); phosphatidylserine transfer activity (4); ceramide 1-phosphate transfer activity (4); phosphatidylethanolamine transfer activity (3); phosphatidic acid transfer activity (8)
